Gene list: Microphthalmia with linear skin defects syndrome ORPHA:2556
Species: Homo sapiens
Database: Enrichr library Orphanet Augmented 2021
Set type: genes associated with a disease
Resource: http://www.orphadata.org/

Genes (103):
- MRPL51 (mitochondrial ribosomal protein L51)
- COX7A2 (cytochrome c oxidase subunit 7A2)
- TIMM23 (translocase of inner mitochondrial membrane 23)
- TOMM6 (translocase of outer mitochondrial membrane 6)
- UQCR10 (ubiquinol-cytochrome c reductase, complex III subunit X)
- TRIAP1 (TP53 regulated inhibitor of apoptosis 1)
- MRPL47 (mitochondrial ribosomal protein L47)
- ROMO1 (reactive oxygen species modulator 1)
- PSMB7 (proteasome 20S subunit beta 7)
- NDUFA8 (NADH:ubiquinone oxidoreductase subunit A8)
- MRPL11 (mitochondrial ribosomal protein L11)
- MRPS15 (mitochondrial ribosomal protein S15)
- NDUFB4 (NADH:ubiquinone oxidoreductase subunit B4)
- MRPL21 (mitochondrial ribosomal protein L21)
- TOMM22 (translocase of outer mitochondrial membrane 22)
- MDH2 (malate dehydrogenase 2)
- SF3B6 (splicing factor 3b subunit 6)
- ATP5PF (ATP synthase peripheral stalk subunit F6)
- NDUFB9 (NADH:ubiquinone oxidoreductase subunit B9)
- MRPS7 (mitochondrial ribosomal protein S7)
- MRPS24 (mitochondrial ribosomal protein S24)
- PSMA7 (proteasome 20S subunit alpha 7)
- NDUFC1 (NADH:ubiquinone oxidoreductase subunit C1)
- MRPL15 (mitochondrial ribosomal protein L15)
- ATP5PO (ATP synthase peripheral stalk subunit OSCP)
- NDUFB11 (NADH:ubiquinone oxidoreductase subunit B11)
- COX5A (cytochrome c oxidase subunit 5A)
- ATP5MJ (ATP synthase membrane subunit j)
- COX14 (cytochrome c oxidase assembly factor COX14)
- RPL26L1 (ribosomal protein L26 like 1)
- TXNDC17 (thioredoxin domain containing 17)
- NDUFAB1 (NADH:ubiquinone oxidoreductase subunit AB1)
- TRMT112 (tRNA methyltransferase activator subunit 11-2)
- KGD4 (alpha-ketoglutarate dehydrogenase subunit 4)
- HINT1 (histidine triad nucleotide binding protein 1)
- CHCHD1 (coiled-coil-helix-coiled-coil-helix domain containing 1)
- ATP5ME (ATP synthase membrane subunit e)
- SNU13 (small nuclear ribonucleoprotein 13)
- NDUFA6 (NADH:ubiquinone oxidoreductase subunit A6)
- UQCRQ (ubiquinol-cytochrome c reductase complex III subunit VII)
- POP7 (POP7 ribonuclease P/MRP subunit)
- LAMTOR5 (late endosomal/lysosomal adaptor, MAPK and MTOR activator 5)
- SMIM26 (small integral membrane protein 26)
- COX17 (cytochrome c oxidase copper chaperone COX17)
- ZNF593 (zinc finger protein 593)
- ATP5MC3 (ATP synthase membrane subunit c locus 3)
- NDUFS5 (NADH:ubiquinone oxidoreductase subunit S5)
- NDUFB6 (NADH:ubiquinone oxidoreductase subunit B6)
- MRPL14 (mitochondrial ribosomal protein L14)
- SNRPD2 (small nuclear ribonucleoprotein D2 polypeptide)
- NDUFS3 (NADH:ubiquinone oxidoreductase core subunit S3)
- NDUFS6 (NADH:ubiquinone oxidoreductase subunit S6)
- NOP10 (NOP10 ribonucleoprotein)
- NDUFA7 (NADH:ubiquinone oxidoreductase subunit A7)
- SNRPE (small nuclear ribonucleoprotein polypeptide E)
- COX8A (cytochrome c oxidase subunit 8A)
- MRPL27 (mitochondrial ribosomal protein L27)
- COXFA4 (cytochrome c oxidase associated subunit FA4)
- MRPL33 (mitochondrial ribosomal protein L33)
- TOMM5 (translocase of outer mitochondrial membrane 5)
- UQCRH (ubiquinol-cytochrome c reductase hinge protein)
- COX7C (cytochrome c oxidase subunit 7C)
- PSMD8 (proteasome 26S subunit, non-ATPase 8)
- TIMM10 (translocase of inner mitochondrial membrane 10)
- COX6B1 (cytochrome c oxidase subunit 6B1)
- NDUFA12 (NADH:ubiquinone oxidoreductase subunit A12)
- COA6 (cytochrome c oxidase assembly factor 6)
- UQCRFS1 (ubiquinol-cytochrome c reductase, Rieske iron-sulfur polypeptide 1)
- TMEM256 (transmembrane protein 256)
- PSMB3 (proteasome 20S subunit beta 3)
- SNRPC (small nuclear ribonucleoprotein polypeptide C)
- UQCC4 (ubiquinol-cytochrome c reductase complex assembly factor 4)
- TMEM126A (transmembrane protein 126A)
- PIN4 (peptidylprolyl cis/trans isomerase, NIMA-interacting 4)
- SF3B5 (splicing factor 3b subunit 5)
- STOML2 (stomatin like 2)
- SDHB (succinate dehydrogenase complex iron sulfur subunit B)
- ATP5MF (ATP synthase membrane subunit f)
- MRPL13 (mitochondrial ribosomal protein L13)
- MRPL18 (mitochondrial ribosomal protein L18)
- LSM3 (LSM3 homolog, U6 small nuclear RNA and mRNA degradation associated)
- PSMA1 (proteasome 20S subunit alpha 1)
- NDUFB10 (NADH:ubiquinone oxidoreductase subunit B10)
- PSMB1 (proteasome 20S subunit beta 1)
- COX5B (cytochrome c oxidase subunit 5B)
- TIMM8B (translocase of inner mitochondrial membrane 8 homolog B)
- ATP5MK (ATP synthase membrane subunit k)
- MRPL36 (mitochondrial ribosomal protein L36)
- POMP (proteasome maturation protein)
- DCTPP1 (dCTP pyrophosphatase 1)
- COX7B (cytochrome c oxidase subunit 7B)
- ATP5PB (ATP synthase peripheral stalk-membrane subunit b)
- NDUFB3 (NADH:ubiquinone oxidoreductase subunit B3)
- ATP5MG (ATP synthase membrane subunit g)
- NDUFA1 (NADH:ubiquinone oxidoreductase subunit A1)
- C19orf53 (chromosome 19 open reading frame 53)
- ATP5MC1 (ATP synthase membrane subunit c locus 1)
- MRPL58 (mitochondrial ribosomal protein L58)
- PSMB6 (proteasome 20S subunit beta 6)
- SNRPG (small nuclear ribonucleoprotein polypeptide G)
- MRPL40 (mitochondrial ribosomal protein L40)
- HCCS (holocytochrome c synthase)
- HSD17B10 (hydroxysteroid 17-beta dehydrogenase 10)
